Gene list: NADP
Species: Homo sapiens
Database: Harmonizome dataset CTD Gene-Chemical Interactions
Link: http://ctdbase.org/detail.go?type=chem&acc=D009249
Set type: chemical
Association: gene-chemical associations by manual literature curation
Measurement: association by literature curation

Genes (94):
- ACHE (acetylcholinesterase (Yt blood group))
- AKR1A1 (aldo-keto reductase family 1 member A1)
- AKR1B1 (aldo-keto reductase family 1 member B)
- AKR1B10 (aldo-keto reductase family 1 member B10)
- AKR1C1 (aldo-keto reductase family 1 member C1)
- AKR1C2 (aldo-keto reductase family 1 member C2)
- AKR1C3 (aldo-keto reductase family 1 member C3)
- AKR1C4 (aldo-keto reductase family 1 member C4)
- AKR1D1 (aldo-keto reductase family 1 member D1)
- AKR7A2 (aldo-keto reductase family 7 member A2)
- AKR7A3 (aldo-keto reductase family 7 member A3)
- ALDH2 (aldehyde dehydrogenase 2 family member)
- ALDH3A1 (aldehyde dehydrogenase 3 family member A1)
- BCHE (butyrylcholinesterase)
- CBR1 (carbonyl reductase 1)
- CBR3 (carbonyl reductase 3)
- CD38 (CD38 molecule)
- CYB5A (cytochrome b5 type A)
- CYBB (cytochrome b-245 beta chain)
- CYP1A1 (cytochrome P450 family 1 subfamily A member 1)
- CYP1A2 (cytochrome P450 family 1 subfamily A member 2)
- CYP1B1 (cytochrome P450 family 1 subfamily B member 1)
- CYP2B6 (cytochrome P450 family 2 subfamily B member 6)
- CYP2C19 (cytochrome P450 family 2 subfamily C member 19)
- CYP2C8 (cytochrome P450 family 2 subfamily C member 8)
- CYP2C9 (cytochrome P450 family 2 subfamily C member 9)
- CYP2D6 (cytochrome P450 family 2 subfamily D member 6 (gene/pseudogene))
- CYP2E1 (cytochrome P450 family 2 subfamily E member 1)
- CYP3A4 (cytochrome P450 family 3 subfamily A member 4)
- DCXR (dicarbonyl and L-xylulose reductase)
- DECR1 (2,4-dienoyl-CoA reductase 1)
- DECR2 (2,4-dienoyl-CoA reductase 2)
- DHRS1 (dehydrogenase/reductase 1)
- DHRS11 (dehydrogenase/reductase 11)
- DHRS12 (dehydrogenase/reductase 12)
- DHRS13 (dehydrogenase/reductase 13)
- DHRS2 (dehydrogenase/reductase 2)
- DHRS3 (dehydrogenase/reductase 3)
- DHRS4 (dehydrogenase/reductase 4)
- DHRS7 (dehydrogenase/reductase 7)
- DHRS7B (dehydrogenase/reductase 7B)
- DHRS7C (dehydrogenase/reductase 7C)
- FAR1 (fatty acyl-CoA reductase 1)
- FAR2 (fatty acyl-CoA reductase 2)
- FASN (fatty acid synthase)
- FMO1 (flavin containing dimethylaniline monoxygenase 1)
- G6PD (glucose-6-phosphate dehydrogenase)
- GAPDH (glyceraldehyde-3-phosphate dehydrogenase)
- GFUS (GDP-L-fucose synthase)
- GMDS (GDP-mannose 4,6-dehydratase)
- GSR (glutathione-disulfide reductase)
- HSD11B1 (hydroxysteroid 11-beta dehydrogenase 1)
- HSD11B1L (hydroxysteroid 11-beta dehydrogenase 1 like)
- HSD11B2 (hydroxysteroid 11-beta dehydrogenase 2)
- HSD17B1 (hydroxysteroid 17-beta dehydrogenase 1)
- HSD17B12 (hydroxysteroid 17-beta dehydrogenase 12)
- HSD17B3 (hydroxysteroid 17-beta dehydrogenase 3)
- HSD17B7 (hydroxysteroid 17-beta dehydrogenase 7)
- HSD17B8 (hydroxysteroid 17-beta dehydrogenase 8)
- HSD3B1 (hydroxy-delta-5-steroid dehydrogenase, 3 beta- and steroid delta-isomerase 1)
- HSDL1 (hydroxysteroid dehydrogenase like 1)
- HSDL2 (hydroxysteroid dehydrogenase like 2)
- HTATIP2 (HIV-1 Tat interactive protein 2)
- KCNAB2 (potassium voltage-gated channel subfamily A regulatory beta subunit 2)
- KDSR (3-ketodihydrosphingosine reductase)
- KEAP1 (kelch like ECH associated protein 1)
- MAT2B (methionine adenosyltransferase 2 non-catalytic beta subunit)
- NAT1 (N-acetyltransferase 1)
- NAT2 (N-acetyltransferase 2)
- NFE2L2 (NFE2 like bZIP transcription factor 2)
- NMRAL1 (NmrA like redox sensor 1)
- NQO1 (NAD(P)H quinone dehydrogenase 1)
- NSDHL (NAD(P) dependent 3-beta-hydroxysteroid dehydrogenase NSDHL)
- PARP1 (poly(ADP-ribose) polymerase 1)
- PECR (peroxisomal trans-2-enoyl-CoA reductase)
- PGD (phosphogluconate dehydrogenase)
- POR (cytochrome p450 oxidoreductase)
- PRNP (prion protein (Kanno blood group))
- PTGR1 (prostaglandin reductase 1)
- QDPR (quinoid dihydropteridine reductase)
- RDH11 (retinol dehydrogenase 11)
- RDH12 (retinol dehydrogenase 12)
- RDH13 (retinol dehydrogenase 13)
- RDH14 (retinol dehydrogenase 14)
- RDH8 (retinol dehydrogenase 8)
- SDR39U1 (short chain dehydrogenase/reductase family 39U member 1)
- SDR42E1 (short chain dehydrogenase/reductase family 42E, member 1)
- SPR (sepiapterin reductase)
- SULT1A1 (sulfotransferase family 1A member 1)
- TALDO1 (transaldolase 1)
- TDO2 (tryptophan 2,3-dioxygenase)
- TP53 (tumor protein p53)
- TXNRD1 (thioredoxin reductase 1)
- WWOX (WW domain containing oxidoreductase)
